Organism: Xenopus laevis
Source: Alliance of Genome Resources disease annotations
Evidence codes: IEA electronic annotation

Associated genes (2):
- stim1.L (stromal interaction molecule 1 L homeolog): implicated via orthology, IEA based on STIM1 (Hsa)
- stim1.S (stromal interaction molecule 1 S homeolog): implicated via orthology, IEA based on STIM1 (Hsa)

Disease: tubular aggregate myopathy 1
A myopathy that is characterized by the presence of tubular aggregates in myofibrils and has material basis in heterozygous mutation in the STIM1 gene on chromosome 11p15.
Identifier: DOID:0080089
Synonyms: autosomal dominant myotubular myopathy; TAM1
Parent terms: is a autosomal dominant disease; is a Tubular Aggregate Myopathies
